Organism: Homo sapiens
Source: Alliance of Genome Resources disease annotations
Evidence codes: IAGP association of genotype and phenotype

Associated genes (1):
- SAG (S-antigen visual arrestin): implicated, IAGP

Disease: retinitis pigmentosa 47
A retinitis pigmentosa that has material basis in mutation in the SAG gene on chromosome 2q37.
Identifier: DOID:0110369
Synonyms: RP47
Parent terms: is a retinitis pigmentosa
